DrugBank Drug Targets
Organism: Homo sapiens
Source: Harmonizome
Sets of proteins targeted by drugs by manual literature curation

## [4-({[5-Benzyloxy-1-(3-Carbamimidoyl-Benzyl)-1h-Indole-2-Carbonyl]-Amino}-Methyl)-Phenyl]-Trimethyl-Ammonium
Genes: PRSS1

## 5'-{[4-(aminooxy)butyl](methyl)amino}-5'-deoxy-8-ethenyladenosine
Genes: AMD1

## (4R)-N-[4-({[2-(DIMETHYLAMINO)ETHYL]AMINO}CARBONYL)-1,3-THIAZOL-2-YL]-4-METHYL-1-OXO-2,3,4,9-TETRAHYDRO-1H-BETA-CARBOLINE-6-CARBOXAMIDE
A pyridoindolecarboxamide that has formula C21H24N6O3S. (Chemical Entities of Biological Interest Ontology, CHEBI_47224)
Genes: MAPKAPK2

## 4-[Hydroxy-[Methyl-Phosphinoyl]]-3-Oxo-Butanoic Acid
Genes: FAH

## 9-(4-HYDROXY-2,6-DIMETHYL-PHENYL)-3,7-DIMETHYL-NONA-4,6,8-TRIENOIC ACID
Genes: CRABP2

## (5-{3-[5-(PIPERIDIN-1-YLMETHYL)-1H-INDOL-2-YL]-1H-INDAZOL-6-YL}-2H-1,2,3-TRIAZOL-4-YL)METHANOL
An indazole that has formula C24H25N7O. (Chemical Entities of Biological Interest Ontology, CHEBI_40275)
Genes: CHEK1

## (3R,4S)-1-(3,4-DIMETHOXYPHENYL)-3-(3-METHYLPHENYL)PIPERIDIN-4-AMINE
Genes: DPP4

## N-[(1S)-2-[(4-cyano-1-methylpiperidin-4-yl)amino]-1-(cyclohexylmethyl)-2-oxoethyl]morpholine-4-carboxamide
Genes: CTSS

## 5-[2,3-Dichloro-4-(5-{1-[2-(2-Guanidino-4-Methyl-Pentanoylamino)-Acetyl]-Piperidin-4-Yl}-1-Methyl-1h-Pyrazol-3-Yl)-Phenoxymethyl]-Furan-2-Carboxylic Acid
Genes: IL2

## Ethyl Isocyanide
Genes: MB

## 6-[(Z)-AMINO(IMINO)METHYL]-N-[3-(CYCLOPENTYLOXY)PHENYL]-2-NAPHTHAMIDE
Genes: PLAU

## 4-(1,3-BENZODIOXOL-5-YLOXY)-2-[4-(1H-IMIDAZOL-1-YL)PHENOXY]PYRIMIDINE
Genes: NOS2

## N-(2,3-DIFLUORO-BENZYL)-4-SULFAMOYL-BENZAMIDE
Genes: CA2

## 1-[2-AMINO-2-CYCLOHEXYL-ACETYL]-PYRROLIDINE-3-CARBOXYLIC ACID 5-CHLORO-2-(2-ETHYLCARBAMOYL-ETHOXY)-BENZYLAMIDE
Genes: F2

## (2R,3R)-N^1^-[(1S)-2,2-DIMETHYL-1-(METHYLCARBAMOYL)PROPYL]-N^4^-HYDROXY-2-(2-METHYLPROPYL)-3-{[(1,3-THIAZOL-2-YLCARBONYL)AMINO]METHYL}BUTANEDIAMIDE
Genes: ADAM28

## DODECANESULFONATE ION
Genes: BCHE

## N-benzyl-4-[(2R)-pyrrolidin-2-ylmethoxy]aniline
Genes: LTA4H

## METHYL 3-CHLORO-2-{3-[(2,5-DIHYDROXY-4-METHOXYPHENYL)AMINO]-3-OXOPROPYL}-4,6-DIHYDROXYBENZOATE
Genes: HSP90AB1, HSP90B1

## N-butyl-3-{[6-(9H-purin-6-ylamino)hexanoyl]amino}benzamide
Genes: AURKA

## (S)-N-(4-carbamimidoylbenzyl)-1-(3-cyclopentylpropanoyl)pyrrolidine-2-carboxamide
Genes: F2, PRSS1

## (5r)-6-(4-{[2-(3-Iodobenzyl)-3-Oxocyclohex-1-En-1-Yl]Amino}Phenyl)-5-Methyl-4,5-Dihydropyridazin-3(2h)-One
A pyridazinone that has formula C24H24IN3O2. (Chemical Entities of Biological Interest Ontology, CHEBI_40218)
Genes: PDE3B

## BETA-METHYLLACTOSIDE
Genes: ABO

## 8-(2-CHLOROPHENYLAMINO)-2-(2,6-DIFLUOROPHENYLAMINO)-9-ETHYL-9H-PURINE-1,7-DIIUM
Genes: MAPK14

## (2R,3R)-7-(methylsulfonyl)-3-(2,4,5-trifluorophenyl)-1,2,3,4-tetrahydropyrido[1,2-a]benzimidazol-2-amine
Genes: DPP4

## Mesobiliverdin Iv Alpha
Genes: BLVRB

## 2-Deoxy-2-Amino Glucitol-6-Phosphate
Genes: GNPDA1

## N-{4-METHYL-3-[(3-PYRIMIDIN-4-YLPYRIDIN-2-YL)AMINO]PHENYL}-3-(TRIFLUOROMETHYL)BENZAMIDE
Genes: TEK

## 2',5'-DIDEOXY-ADENOSINE 3'-MONOPHOSPHATE
Genes: ADCY2, ADCY5, GNAS

## (4-{2-Acetylamino-2-[1-(3-Carbamoyl-4-Cyclohexylmethoxy-Phenyl)-Ethylcarbamoyl}-Ethyl}-2-Phosphono-Phenoxy)-Acetic Acid
Genes: LCK

## AVI-4557
Genes: HNF4A

